fatty acid elongation (GO:0030497)
Caenorhabditis elegans, WormEnrichr library GO Biological Process GeneRIF Predicted zscore

Set type: genes predicted for the term from their co-expression with genes already linked to it

Genes (199):
inx-16, vha-16, mrp-1, ptr-14, atn-1, ampd-1, C23H3.2, saeg-1, spin-1, F55H12.3, F56F10.1, lev-11, csq-1, rhr-1, hex-2, dec-7, aagr-2, nspg-13, best-14, ifp-1, kcc-2, mct-3, bar-1, tmem-135, bcat-1,
strt-10, ugt-48, vha-12, acs-5, C31H5.6, alp-1, nspg-6, asb-2, pmt-2, vha-6, sptl-1, Y16B4A.2, act-5, dhcr-24, AC3.5, cah-5, gcp-2.1, smp-2, apy-1, Y32F6A.4, acy-3, xdh-1, pat-12, nep-22, ugt-17,
pho-1, nhx-2, pmp-1, itr-1, Y49E10.18, inx-15, T21C9.6, ptr-21, C44H9.6, R10H10.3, R07E3.1, papl-1, C18B2.5, dsc-4, F46H5.7, vha-5, nkb-3, asp-2, cpz-2, mans-2, dct-6, exc-15, F38B6.4, cgr-1, pes-7,
Y43C5A.2, hrg-11.3, acs-1, ifd-1, T16G12.1, C18A11.3, haf-9, got-1.2, cah-3, ptr-24, F49E2.2, nspg-7.1, daf-36, dhs-3, mct-4, ifc-2, del-6, irg-8, clec-56, catp-5, slc-36.2, irg-7, gcy-28, T08B1.1, elo-2,
gba-1, F07A11.4, gldc-1, pcp-2, spl-1, gly-5, pat-2, pcp-3, gst-27, test-1, rskn-2, C14H10.3, ipgm-1, glt-1, vha-11, bas-1, adt-2, R09H10.5, itx-1, fard-1, ctsa-2, ifb-1, fut-8, K12H4.7, zipt-13,
F21D5.3, vha-15, lbp-6, C05D12.3, eppl-1, fshr-1, K09G1.1, pgm-2, tre-3, cpr-5, M04C3.1, H43E16.1, Y54F10AM.8, C49A9.3, hpd-1, F09B12.3, cept-1, kola-5, nep-17, Y106G6H.1, bcf-1, ent-7, sptl-3, ges-1, erm-1,
haf-4, clec-57, sptl-2, Y102A11A.3, tdo-2, pgp-3, pes-9, eps-8, acox-1.4, pmt-1, nrfl-1, hpo-34, gta-1, trak-1, K04A8.1, pept-1, gtl-1, gas-1, Y7A5A.1, math-4, ifo-1, vha-4, C05C8.7, abt-4, catp-7,
srdh-1, B0303.11, math-26, ads-1, mua-6, F17C11.12, abhd-3.2, gcst-1, vha-20, mlc-1, scav-1, pcp-1, ldp-1, T19D12.1, acl-7, ctsa-3.1, tre-4, T10G3.3, amt-4, ifb-2, kola-2, alh-3, fbl-1, C26B9.5
